Disease: 46,XX sex reversal 5
Species: Caenorhabditis elegans
Database: Alliance of Genome Resources disease annotations
Description: A 46,XX sex reversal that is characterized by genital virilization in 46,XX individuals, associated with congenital heart disease and variable somatic anomalies including blepharophimosis-ptosis-epicanthus inversus syndrome and congenital diaphragmatic hernia and that has material basis in heterozygous mutation in the NR2F2 gene on chromosome 15q26.
Identifier: DOID:0080943
Synonyms: SRXX5
Parent terms: is a autosomal dominant disease; is a 46,XX sex reversal
Evidence codes: IEA electronic annotation

Associated genes (1):
- unc-55 (Nuclear hormone receptor unc-55): implicated via orthology, IEA based on NR2F2 (Hsa)
